Curated Gene Ontology annotations of one organism
Evidence codes: ISS sequence or structural similarity

host cell cytoplasm (cellular component, GO:0030430)
- P/V (Non-structural protein V): located in, ISS

host cell nucleus (cellular component, GO:0042025)
- P/V: located in, ISS

Organism: Newcastle disease virus Ulster/2C
